CTD Gene-Disease Associations
Organism: Homo sapiens
Source: Harmonizome
Disease-gene interactions from manually curated literature

Breast Cancer 3: BRCA3
Deafness, Autosomal Dominant 10: EYA4
Myopia 13: MYP13
Hyperostosis, Cortical, Congenital: COL1A1
Deafness, Autosomal Recessive 53: COL11A2
Usher syndrome, type 1F: PCDH15
Alpha-Thalassemia Mental Retardation Syndrome, Deletion-Type: HBHR
Ectrodactyly-cleft lip/palate syndrome: TP63
Generalized Epilepsy and Paroxysmal Dyskinesia: KCNMA1
Cutis Gyrata Syndrome of Beare And Stevenson: FGFR2
Absent corpus callosum cataract immunodeficiency: EPG5
Mental Retardation, Autosomal Recessive 8: MRT8
Reed's syndrome: FH
Leukocyte adhesion deficiency type 1: ITGB2
Coronary Aneurysm: ITPKC, MICA, GJA1, F2
Joubert syndrome 3: AHI1
Immunodeficiency due to Defect in CD3-Zeta: CD247
OSTEOMYELITIS, STERILE MULTIFOCAL, WITH PERIOSTITIS AND PUSTULOSIS: IL1RN
Meningococcal Infections: CFH, CFD, ACE, CFHR3
  Infections with bacteria of the species NEISSERIA MENINGITIDIS. (Experimental Factor Ontology, EFO_0004249)
Pancreatic cancer, adult: AHR
Fructose-1,6-Diphosphatase Deficiency: FBP1
  A carbohydrate metabolic disorder that has_material_basis_in a deficiency of fructose-1,6-bisphosphatase resulting in hypoglycemia and metabolic acidosis on fasting due to insufficient fructose bisphosphatase for gluconeogenesis. (Human Disease Ontology, DOID_5204)
Corneal Dystrophy, Congenital Stromal: DCN
Arrhythmogenic Right Ventricular Dysplasia, Familial, 9: PKP2
Bruck syndrome 2: PLOD2
Auditory Perceptual Disorders: CHRNA7, VSX1, GRIK2, HTR1B
Cardiomyopathy, Dilated, 1FF: TNNI3
Greig cephalopolysyndactyly syndrome: GLI3
  An acrocephalosyndactylia that has_material_basis_in mutation in the GLI3 gene which results_in abnormal development located_in limb, located_in head, located_in face. (Human Disease Ontology, DOID_14761)
Embolism: PLAT, PROC
Carbohydrate Metabolism, Inborn Errors: PRKAG3
Hashimoto Disease: CTLA4, C1S, HT
